Organism: Homo sapiens
Source: Alliance of Genome Resources disease annotations
Evidence codes: IAGP association of genotype and phenotype; IEA electronic annotation

Associated genes (8):
- SNCG (synuclein gamma): implicated via orthology, IEA based on Sncg (Mmu)
- NEFH (neurofilament heavy chain): implicated, IAGP
- SOD2 (superoxide dismutase 2): implicated via orthology, IEA based on Sod2 (Mmu)
- DCTN1 (dynactin subunit 1): implicated, IAGP
- PRPH (peripherin): implicated, IAGP
- VPS54 (VPS54 subunit of GARP complex): implicated via orthology, IEA based on Vps54 (Mmu)
- VEGFA (vascular endothelial growth factor A): implicated via orthology, IEA based on Vegfa (Mmu)
- SOD1 (superoxide dismutase 1): implicated, IAGP PMID:8446170; IAGP PMID:8815157; IAGP PMID:20184521; 2 more | implicated via orthology, IEA based on Sod1 (Dme), Sod1 (Mmu)

Disease: amyotrophic lateral sclerosis type 1
An amyotrophic lateral sclerosis that has material basis in mutation in the SOD1 gene on chromosome 21. The most common type of familial ALS.
Identifier: DOID:0060193
Synonyms: ALS1; amyotrophic lateral sclerosis 1; FALS
Parent terms: is a autosomal dominant disease; is a autosomal recessive disease; is a amyotrophic lateral sclerosis
